Organism: Homo sapiens
Source: Harmonizome dataset Sanger Dependency Map Cancer Cell Line Proteomics
Set type: cell line
Association: gene-cell line associations by differential expression of genes across cell lines
Measurement: protein expression by mass spectrometry

Higher abundance (99):
- COL4A1 (collagen type IV alpha 1 chain)
- SMC5 (structural maintenance of chromosomes 5)
- NTPCR (nucleoside-triphosphatase, cancer-related)
- PLIN3 (perilipin 3)
- DNM3 (dynamin 3)
- PDLIM2 (PDZ and LIM domain 2)
- TPM1 (tropomyosin 1)
- PRPS1 (phosphoribosyl pyrophosphate synthetase 1)
- OFD1 (OFD1 centriole and centriolar satellite protein)
- SYNE2 (spectrin repeat containing nuclear envelope protein 2)
- FHL2 (four and a half LIM domains 2)
- TGM2 (transglutaminase 2)
- ACTR1A (actin related protein 1A)
- HAUS6 (HAUS augmin like complex subunit 6)
- CIZ1 (CDKN1A interacting zinc finger protein 1)
- MYDGF (myeloid derived growth factor)
- COL3A1 (collagen type III alpha 1 chain)
- COL4A2 (collagen type IV alpha 2 chain)
- RNASET2 (ribonuclease T2)
- RSU1 (Ras suppressor protein 1)
- CAMSAP3 (calmodulin regulated spectrin associated protein family member 3)
- PLOD2 (procollagen-lysine,2-oxoglutarate 5-dioxygenase 2)
- QPRT (quinolinate phosphoribosyltransferase)
- UBA6 (ubiquitin like modifier activating enzyme 6)
- ACTR1B (actin related protein 1B)
- BRD1 (bromodomain containing 1)
- SFSWAP (splicing factor SWAP)
- NOP53 (NOP53 ribosome biogenesis factor)
- GEMIN6 (gem nuclear organelle associated protein 6)
- HDLBP (high density lipoprotein binding protein)
- TPM4 (tropomyosin 4)
- N4BP1 (NEDD4 binding protein 1)
- IGFBP3 (insulin like growth factor binding protein 3)
- MYL6 (myosin light chain 6)
- APOL2 (apolipoprotein L2)
- NAGK (N-acetylglucosamine kinase)
- MUC5AC (mucin 5AC, oligomeric mucus/gel-forming)
- SYNPO (synaptopodin)
- CRBN (cereblon)
- APOL1 (apolipoprotein L1)
- ACOT8 (acyl-CoA thioesterase 8)
- MTF2 (metal response element binding transcription factor 2)
- B4GALT5 (beta-1,4-galactosyltransferase 5)
- THOC2 (THO complex subunit 2)
- HELLS (helicase, lymphoid specific)
- LMCD1 (LIM and cysteine rich domains 1)
- ZKSCAN2 (zinc finger with KRAB and SCAN domains 2)
- HLA-C (major histocompatibility complex, class I, C)
- LOC105369747 (uncharacterized LOC105369747)
- PHLDB1 (pleckstrin homology like domain family B member 1)
- PGM3 (phosphoglucomutase 3)
- SLC35E1 (solute carrier family 35 member E1)
- PFKP (phosphofructokinase, platelet)
- NDRG1 (N-myc downstream regulated 1)
- SACK1F (scaffolding CK1 anchoring protein F)
- MYH9 (myosin heavy chain 9)
- OPTN (optineurin)
- ARL4C (ARF like GTPase 4C)
- P4HA2 (prolyl 4-hydroxylase subunit alpha 2)
- LOXL2 (lysyl oxidase like 2)
- MYL9 (myosin light chain 9)
- GULP1 (GULP PTB domain containing engulfment adaptor 1)
- COPG1 (coat protein complex I subunit gamma 1)
- SPARC (secreted protein acidic and cysteine rich)
- RMND1 (required for meiotic nuclear division 1 homolog)
- GMEB2 (glucocorticoid modulatory element binding protein 2)
- ANKH (ANKH inorganic pyrophosphate transport regulator)
- BAZ2A (bromodomain adjacent to zinc finger domain 2A)
- ZNF281 (zinc finger protein 281)
- SERPINE1 (serpin family E member 1)
- TGFBI (transforming growth factor beta induced)
- EIF2AK3 (eukaryotic translation initiation factor 2 alpha kinase 3)
- STAG1 (STAG1 cohesin complex component)
- GLS2 (glutaminase 2)
- CNN2 (calponin 2)
- TPM2 (tropomyosin 2)
- PARG (poly(ADP-ribose) glycohydrolase)
- PARD3 (par-3 family cell polarity regulator)
- GLS (glutaminase)
- MOCS2 (molybdenum cofactor synthesis 2)
- PLCB4 (phospholipase C beta 4)
- SERPINA10 (serpin family A member 10)
- IAH1 (isoamyl acetate hydrolyzing esterase 1 (putative))
- PEA15 (proliferation and apoptosis adaptor protein 15)
- PPIC (peptidylprolyl isomerase C)
- CNOT12 (CCR4-NOT transcription complex subunit 12)
- DNM2 (dynamin 2)
- WDR3 (WD repeat domain 3)
- COLGALT1 (collagen beta(1-O)galactosyltransferase 1)
- WAC (WW domain containing adaptor with coiled-coil)
- COPA (coat protein complex I subunit alpha)
- TGFB1 (transforming growth factor beta 1)
- SCRN2 (secernin 2)
- LIMS1 (LIM zinc finger domain containing 1)
- TGFB2 (transforming growth factor beta 2)
- FLII (FLII actin remodeling protein)
- PLEKHA2 (pleckstrin homology domain containing A2)
- PIP4K2A (phosphatidylinositol-5-phosphate 4-kinase type 2 alpha)
- IKBIP (IKBKB interacting protein)

Lower abundance (99):
- ACIN1 (apoptotic chromatin condensation inducer 1)
- ACSL1 (acyl-CoA synthetase long chain family member 1)
- ADGB (androglobin)
- AKAP8L (A-kinase anchoring protein 8 like)
- ARID1A (AT-rich interaction domain 1A)
- BCAS2 (BCAS2 pre-mRNA processing factor)
- BCLAF1 (BCL2 associated transcription factor 1)
- BUD31 (BUD31 spliceosome associated protein)
- C20orf204 (chromosome 20 open reading frame 204)
- CACTIN (cactin, spliceosome C complex subunit)
- CDC5L (cell division cycle 5 like)
- CHERP (calcium homeostasis endoplasmic reticulum protein)
- CHTOP (chromatin target of PRMT1)
- CLPX (caseinolytic mitochondrial matrix peptidase chaperone subunit X)
- CMTR1 (cap methyltransferase 1)
- CWC15 (CWC15 spliceosome associated protein)
- DDX10 (DEAD-box helicase 10)
- DDX24 (DEAD-box helicase 24)
- DOK3 (docking protein 3)
- EIF4A3 (eukaryotic translation initiation factor 4A3)
- EMG1 (EMG1 N1-specific pseudouridine methyltransferase)
- ERH (ERH mRNA splicing and mitosis factor)
- FBL (fibrillarin rRNA 2'-O-methyltransferase)
- FBRSL1 (fibrosin like 1)
- FSAF1 (40S small subunit processome assembly factor 1)
- FYCO1 (FYVE and coiled-coil domain autophagy adaptor 1)
- GTF3C5 (general transcription factor IIIC subunit 5)
- HAX1 (HCLS1 associated protein X-1)
- HDAC2 (histone deacetylase 2)
- HIGD2A (HIG1 hypoxia inducible domain family member 2A)
- HMG20A (high mobility group 20A)
- HNRNPAB (heterogeneous nuclear ribonucleoprotein A/B)
- HNRNPC (heterogeneous nuclear ribonucleoprotein C)
- HNRNPL (heterogeneous nuclear ribonucleoprotein L)
- IDUA (alpha-L-iduronidase)
- IK (IK cytokine)
- KIF20A (kinesin family member 20A)
- KIF22 (kinesin family member 22)
- KRR1 (KRR1 small subunit processome component)
- LLPH (LLP homolog, long-term synaptic facilitation factor)
- MED17 (mediator complex subunit 17)
- METTL15 (methyltransferase 15, mitochondrial 12S rRNA N4-cytidine)
- MFAP1 (microfibril associated protein 1)
- NCAPD3 (non-SMC condensin II complex subunit D3)
- NDUFAB1 (NADH:ubiquinone oxidoreductase subunit AB1)
- NDUFAF1 (NADH:ubiquinone oxidoreductase complex assembly factor 1)
- NEDD4L (NEDD4 like E3 ubiquitin protein ligase)
- NHP2 (NHP2 ribonucleoprotein)
- NID1 (nidogen 1)
- NIPBL (NIPBL cohesin loading factor)
- NOC4L (nucleolar complex associated 4 homolog)
- NOM1 (nucleolar protein with MIF4G domain 1)
- NOP56 (NOP56 ribonucleoprotein)
- NOTCH1 (notch receptor 1)
- OXCT1 (3-oxoacid CoA-transferase 1)
- PABPN1 (poly(A) binding protein nuclear 1)
- PAF1 (PAF1 component of Paf1/RNA polymerase II complex)
- PIP4P1 (phosphatidylinositol-4,5-bisphosphate 4-phosphatase 1)
- PNN (pinin, desmosome associated protein)
- PRPF40A (pre-mRNA processing factor 40A)
- PRPF6 (pre-mRNA processing factor 6)
- RBM25 (RNA binding motif protein 25)
- RBM42 (RNA binding motif protein 42)
- RBM8A (RNA binding motif protein 8A)
- RBPJ (recombination signal binding protein for immunoglobulin kappa J region)
- RNASEH2B (ribonuclease H2 subunit B)
- RNPS1 (RNA binding protein with serine rich domain 1)
- SAP130 (Sin3A associated protein 130)
- SAP18 (Sin3A associated protein 18)
- SFPQ (splicing factor proline and glutamine rich)
- SIKE1 (suppressor of IKBKE 1)
- SIN3A (SIN3 transcription regulator family member A)
- SMC1A (structural maintenance of chromosomes 1A)
- SMPD4 (sphingomyelin phosphodiesterase 4)
- SNRNP200 (small nuclear ribonucleoprotein U5 subunit 200)
- SNRPD1 (small nuclear ribonucleoprotein D1 polypeptide)
- SNRPD2 (small nuclear ribonucleoprotein D2 polypeptide)
- SNRPD3 (small nuclear ribonucleoprotein D3 polypeptide)
- SRRT (serrate, RNA effector molecule)
- SRSF1 (serine and arginine rich splicing factor 1)
- SRSF10 (serine and arginine rich splicing factor 10)
- SRSF7 (serine and arginine rich splicing factor 7)
- SSRP1 (structure specific recognition protein 1)
- SUPT16H (SPT16 homolog, facilitates chromatin remodeling subunit)
- SURF4 (surfeit 4)
- TAOK2 (TAO kinase 2)
- THOC6 (THO complex subunit 6)
- TOMM22 (translocase of outer mitochondrial membrane 22)
- TOMM6 (translocase of outer mitochondrial membrane 6)
- TOP1 (DNA topoisomerase I)
- TRA2A (transformer 2 alpha homolog)
- TRA2B (transformer 2 beta homolog)
- TTF2 (transcription termination factor 2)
- TTN (titin)
- WASF1 (WASP family member 1)
- WBP11 (WW domain binding protein 11)
- YLPM1 (YLP motif containing 1)
- ZNF318 (zinc finger protein 318)
- ZNRF2 (zinc and ring finger 2)

Gene list: KMRC-1
cell line derived from Kidney Carcinoma Tumour (Cell Model Passports, SIDM00611)
Link: https://cellmodelpassports.sanger.ac.uk/passports/SIDM00611
